negative regulation of mRNA splicing, via spliceosome
Xenopus laevis, Gene Ontology annotations

Any process that stops, prevents or reduces the rate or extent of mRNA splicing via a spliceosomal mechanism.

Identifier: GO:0048025
Synonyms: down regulation of nuclear mRNA splicing, via spliceosome; down-regulation of nuclear mRNA splicing, via spliceosome; downregulation of nuclear mRNA splicing, via spliceosome; negative regulation of nuclear mRNA splicing, via spliceosome
Parent terms: is a negative regulation of RNA splicing; is a regulation of mRNA splicing, via spliceosome; is a negative regulation of mRNA processing
Regulates: negatively regulates mRNA splicing, via spliceosome
Aspect: biological process
Evidence codes: IEA electronic annotation; ISS sequence or structural similarity

Genes annotated directly (3):
- rbmx.S (RNA binding motif protein X-linked S homeolog): acts upstream of or within, ISS
- srsf10.L (serine/arginine-rich splicing factor 10 L homeolog): acts upstream of or within, IEA
- srsf10.S (serine/arginine-rich splicing factor 10 S homeolog): acts upstream of or within, IEA
